Organism: Danio rerio
Source: Alliance of Genome Resources curated wild-type expression
Aspect: zebrafish anatomy

Genes expressed here (63):
- alcama (activated leukocyte cell adhesion molecule a): (Hatching:Long-pec, RNA in situ) PMID:34768802
- aldh1a2 (aldehyde dehydrogenase 1 family, member A2): (Larval:Protruding-mouth, RNA in situ) PMID:37019926
- anxa5b (annexin A5b): (Hatching:Pec-fin, RNA in situ) PMID:29400650; (Hatching:Long-pec, RNA in situ) PMID:29400650; 1 more
- apbb1ip (amyloid beta precursor protein binding family B member 1 interacting protein): (Hatching:Long-pec, RNA in situ) PMID:30635353
- bmp4 (bone morphogenetic protein 4): (Larval:Protruding-mouth, RNA in situ) PMID:27343557; (Larval:Protruding-mouth, RNA in situ) PMID:29752386; 63 more
- cdh5 (cadherin 5): (Larval:Protruding-mouth, RNA in situ) PMID:22227723; (Larval:Protruding-mouth, RNA in situ) PMID:26650936
- crip2 (cysteine rich protein 2): (Pharyngula:High-pec, RNA in situ) PMID:24823359; (Hatching:Long-pec, RNA in situ) PMID:24823359
- dchs1b (dachsous cadherin-related 1b): (Larval:Protruding-mouth, RNA in situ) PMID:26258302; (Hatching:Long-pec, RNA in situ) PMID:26258302
- dre-mir-21-1 (microRNA 21-1): (Larval:Protruding-mouth, RNA in situ) PMID:23748970
- egr1 (early growth response 1): (Larval:Protruding-mouth, RNA in situ) PMID:23748970
- egr3 (early growth response 3): (Hatching:Long-pec, RNA in situ) PMID:38748804
- fbln1 (fibulin 1): (Hatching:Long-pec, RNA in situ) PMID:21937601
- fn1b (fibronectin 1b): (Hatching:Long-pec, RNA in situ) PMID:27221222
- foxn4 (forkhead box N4): (Hatching:Long-pec, RNA in situ) PMID:18347092; (Larval:Protruding-mouth, RNA in situ) PMID:18347092
- gja3 (gap junction protein, alpha 3): (Hatching:Long-pec, RNA in situ) PMID:20675583; (Larval:Protruding-mouth, RNA in situ) PMID:20675583
- hapln1a (hyaluronan and proteoglycan link protein 1a): (Hatching:Long-pec, RNA in situ) PMID:33616638
- has2 (hyaluronan synthase 2): (Hatching:Long-pec, RNA in situ) PMID:30650362; (Hatching:Long-pec, RNA in situ) PMID:23213106; 14 more
- hcn4 (hyperpolarization activated cyclic nucleotide gated potassium channel 4): (Hatching:Long-pec, RNA in situ) PMID:29361575
- hey2 (hes related family bHLH transcription factor with YRPW motif 2): (Larval:Protruding-mouth, RNA in situ) PMID:21730303
- hnf1ba (HNF1 homeobox Ba): (Hatching:Long-pec, RNA in situ) PMID:18479184
- hspb1 (heat shock protein family B (small) member 1): (Hatching:Long-pec, RNA in situ) PMID:18161059
- hspb12 (heat shock protein, alpha-crystallin-related, b12): (Hatching:Long-pec, RNA in situ) PMID:18161059
- hspb7 (heat shock protein family B (small) member 7): (Hatching:Long-pec, RNA in situ) PMID:18161059
- id4 (inhibitor of DNA binding 4): (Hatching:Long-pec, RNA in situ) PMID:26892463; (Adult, RNA in situ) PMID:26892463
- itga5 (integrin subunit alpha 5): (Hatching:Long-pec, RNA in situ) PMID:30635353
- itgb1b (integrin subunit beta 1b): (Hatching:Long-pec, RNA in situ) PMID:30635353
- klf2a (KLF transcription factor 2a): (Larval:Day 5, RNA in situ) PMID:32249387; (Larval:Day 4, RNA in situ) PMID:32249387; 8 more
- klf2b (KLF transcription factor 2b): (Larval:Day 6, RNA in situ) PMID:32249387; (Larval:Day 4, RNA in situ) PMID:32249387; 3 more
- lama4 (laminin subunit alpha 4): (Hatching:Long-pec, RNA in situ) PMID:34568948
- lama5 (laminin subunit alpha 5): (Hatching:Long-pec, RNA in situ) PMID:34568948
- lamb1a (laminin subunit beta 1a): (Hatching:Long-pec, RNA in situ) PMID:34568948
- lamb1b (laminin subunit beta 1b): (Hatching:Long-pec, RNA in situ) PMID:34568948
- lamb2 (laminin subunit beta 2): (Hatching:Long-pec, RNA in situ) PMID:34568948
- lamc1 (laminin subunit gamma 1): (Hatching:Long-pec, RNA in situ) PMID:34568948
- mir23a-1 (microRNA 23a-1): (Larval:Protruding-mouth, RNA in situ) PMID:21778427
- myl7 (myosin, light chain 7, regulatory): (Hatching:Long-pec, RNA in situ) PMID:23533583; (Hatching:Long-pec, RNA in situ) PMID:17311471
- nfatc1 (nuclear factor of activated T cells 1): (Hatching:Long-pec, RNA in situ) PMID:35986301; (Hatching:Long-pec, RNA in situ) PMID:32628938; 1 more
- notch1b (notch receptor 1b): (Larval:Protruding-mouth, RNA in situ) PMID:21304516; (Larval:Protruding-mouth, RNA in situ) PMID:27343557; 21 more
- nppa (natriuretic peptide A): (Hatching:Long-pec, RNA in situ) PMID:25034767
- pdcd4b (programmed cell death 4b): (Larval:Protruding-mouth, RNA in situ) PMID:23578931
- pdgfaa (platelet-derived growth factor alpha polypeptide a): (Hatching:Long-pec, RNA in situ) PMID:29400650; (Larval:Protruding-mouth, RNA in situ) PMID:29400650; 1 more
- piezo1 (piezo type mechanosensitive ion channel component 1 (Er blood group)): (Larval:Protruding-mouth, RNA in situ) PMID:36639367
- piezo2a (piezo-type mechanosensitive ion channel component 2a): (Larval:Protruding-mouth, RNA in situ) PMID:36639367
- pou6f1 (POU class 6 homeobox 1): (Larval:Protruding-mouth, RNA in situ) PMID:30444277; (Hatching:Long-pec, RNA in situ) PMID:30444277
- prkd2 (protein kinase D2): (Hatching:Long-pec, RNA in situ) PMID:21730303
- prss23 (serine protease 23): (Hatching:Long-pec, RNA in situ) PMID:23213106
- rhoua (ras homolog family member Ua): (Larval:Protruding-mouth, RNA in situ) PMID:24607366; (Hatching:Pec-fin, RNA in situ) PMID:24607366; 1 more
- si:ch73-105b23.6 (si:ch73-105b23.6): (Hatching:Long-pec, RNA in situ) PMID:35727948
- snai1b (snail family zinc finger 1b): (Larval:Protruding-mouth, RNA in situ) PMID:26650936
- spp1 (secreted phosphoprotein 1): (Hatching:Long-pec, RNA in situ) PMID:23578931; (Hatching:Long-pec, RNA in situ) PMID:29157563; 3 more
- tbx1 (T-box transcription factor 1): (Hatching:Long-pec, RNA in situ) PMID:23533583
- tbx20 (T-box transcription factor 20): (Larval:Protruding-mouth, RNA in situ) PMID:19158954
- tbx2a (T-box transcription factor 2a): (Pharyngula:High-pec, RNA in situ) PMID:17460765; (Hatching:Long-pec, RNA in situ) PMID:21448936; 2 more
- tbx2b (T-box transcription factor 2b): (Adult, RNA in situ) PMID:22984480; (Larval:Protruding-mouth, RNA in situ) PMID:27343557; 24 more
- tbx3a (T-box transcription factor 3a): (Pharyngula:High-pec, RNA in situ) PMID:17460765; (Hatching:Long-pec, RNA in situ) PMID:17460765
- tbx5a (T-box transcription factor 5a): (Hatching:Long-pec, RNA in situ) PMID:19895804
- thbs1a (thrombospondin 1a): (Larval:Protruding-mouth, RNA in situ) PMID:35098309; (Larval:Day 5, RNA in situ) PMID:35098309
- tln1 (talin 1): (Hatching:Long-pec, RNA in situ) PMID:30635353
- twist1b (twist family bHLH transcription factor 1b): (Larval:Protruding-mouth, RNA in situ) PMID:32070236
- vcana (versican a): (Larval:Day 4, RNA in situ) PMID:30337622; (Larval:Day 4, RNA in situ) PMID:22227723; 29 more
- vclb (vinculin b): (Hatching:Long-pec, RNA in situ) PMID:30635353
- wnt2bb (wingless-type MMTV integration site family, member 2Bb): (Hatching:Long-pec, RNA in situ) PMID:20178782
- wnt9a (wingless-type MMTV integration site family, member 9A): (Hatching:Long-pec, RNA in situ) PMID:34610316

Further genes annotated to more specific terms (5):
dll4, fzd9b, klf4, nr4a2b, nrg1

Structure: atrioventricular canal
The part of the heart connecting the atrium to the cardiac ventricle.
Identifier: ZFA:0001315
Synonyms: AV canal; AVC
Parent terms: is a anatomical entity; is a multi-tissue structure; part of heart
Child terms with annotated genes: atrioventricular canal endocardium (16); atrioventricular ring (9)
